# diphosphoinositol pentakisphosphate kinase activity

Organism: Rattus norvegicus
Source: Gene Ontology annotations
Aspect: molecular function
Evidence codes: IEA electronic annotation

Catalysis of the reaction: ATP + diphospho-1D-myo-inositol-pentakisphosphate = ADP + bis(diphospho)-1D-myo-inositol-tetrakisphosphate. The isomeric configurations of the diphospho-1D-myo-inositol-pentakisphosphate (PP-IP5) and bis(diphospho)-1D-myo-inositol-tetrakisphosphate (bis-PP-IP4) are unknown.

Genes annotated directly (2):
- Ppip5k1 (diphosphoinositol pentakisphosphate kinase 1): enables, IEA
- Ppip5k2 (diphosphoinositol pentakisphosphate kinase 2): enables, IEA

Identifier: GO:0000829
Synonyms: inositol heptakisphosphate kinase activity; PP-IP5 kinase activity
Parent terms: is a phosphotransferase activity, phosphate group as acceptor; is a inositol phosphate kinase activity
Child terms with annotated genes: 5-diphosphoinositol pentakisphosphate 1-kinase activity (2)
